COPI coating of Golgi vesicle
Xenopus tropicalis, Gene Ontology annotations

The addition of COPI proteins and adaptor proteins to Golgi membranes during the formation of transport vesicles, forming a vesicle coat.

Identifier: GO:0048205
Synonyms: COPI coating of Golgi-derived vesicle
Parent terms: is a Golgi transport vesicle coating; part of COPI-coated vesicle budding
Aspect: biological process
Evidence codes: IBA biological aspect of ancestor

Genes annotated directly (3):
- arfgap3 (ARF GTPase activating protein 3): involved in, IBA
- arfgap2 (ARF GTPase activating protein 2): involved in, IBA
- tmed9 (transmembrane p24 trafficking protein 9): involved in, IBA
